JHH2
Homo sapiens, Harmonizome dataset CCLE Cell Line Gene CNV Profiles

cell line derived from liver (Cancer Cell Line Encyclopedia)

Set type: cell line
Association: gene-cell line associations by copy number variation of gene across cell lines
Measurement: copy number variation by microarray

High copy number (1300):
TM2D1, AK4, PATJ, DNAJC6, NFIA, MIR4711, CYP2J2, HOOK1, C1orf87, HSD52, JUN, TACSTD2, JUN-DT, OMA1, MYSM1, MIR3671, MIR101-1, ALG6, FOXD3, DLEU2L, ITGB3BP, ATG4C, LINC00466, PGM1, RAVER2,
MIR4794, NUP50, NUP50-DT, SGIP1, ANGPTL3, LEPROT, ROR1, CACHD1, RPS4Y2, TTTY10, EIF1AY, RBMY2EP, TTTY13, KDM5D, TXLNGY, BCORP1, TTTY14, TTTY5, RBMY2FP, PDE4B, YWHAH-AS1, YWHAH, AP1B1P1, SLC5A4, RFPL2,
SLC5A1, DAB1, KANK4, L1TD1, DOCK7, USP1, ADAM3A, UBE2U, EFCAB7, POLR2F, MIR4534, SOX10, EIF3L, TMEM184B, MAFF, RAC2, SSTR3, CACNG2, IL2RB, C1QTNF6, TMPRSS6, PIN1P1, LINC00898, DRG1, EIF4ENIF1,
PISD, DEPDC5, SLC35D1, PRR14L, C1orf141, SERBP1, IL12RB2, IL23R, INSL5, DNAI4, MIER1, DYNLT5, SFI1, RPE65, DEPDC1, FOXRED2, TXN2, EIF3D, IFT27, CSF2RB, NCF4, PVALB, LINC00207, RTL6, CYTH4,
BAIAP2L2, PICK1, SLC16A8, MCAT, BIK, SHISAL1, TTLL1, EFCAB6-AS1, ANKRD13C-DT, TTLL12, PNPLA3, MPPED1, TSPO, PNPLA5, PIK3IP1, PATZ1, SAMM50, ANKRD13C, C22orf23, UTY, RFPL3S, RFPL3, RTCB, LOC339666, BPIFC,
FBXO7, LRRC40, CDPF1, LRRC7, MIR3201, NLGN4Y, NLGN4Y-AS1, TMSB4Y, PRR34-AS1, PRR34, ARHGEF35, TIMP3, MIR33A, SRSF11, TSPY8, TSPY1, APOL3, FAM197Y2, FAM197Y5, TSPY4, TSPY3, MIR1262, DIRAS3, JAK1, WLS,
LARGE-AS1, MIR4764, LL22NC01-81G9.3, CIMIP4, TST, MPST, KCTD17, LINC00229, MICALL1, EFCAB6, SACK1F, LOC100130899, PACSIN2, PARVG, ELFN2, CTH, NOL12, MIR186, ZRANB2, ZRANB2-AS1, SULT4A1, PRKY, APOL2, KIAA0930, MIR1249,
MIR3909, TOM1, HMGXB4, RASD2, APOL5, MB, MIR3928, NIPSNAP1, RNF185, PLA2G3, INPP5J, SMTN, SELENOM, UPK3A, SIRAL2, MIR4762, RIBC2, SMC1B, FBLN1, THOC5, LOC284933, CHADL, LOC730668, WNT7B, AMELY,
PKDREJ, GTSE1-DT, TTC38, TRMU, GTSE1, MIR3619, USP9Y, DDX3Y, CELSR1, PHETA2, NAGA, LINC00899, MIR3200, GRAMD4, GRAP2, TNRC6B, UQCR10, CABP7, GADD45A, GNG12, TUG1, GNG12-AS1, MCHR1, SMDT1, NDUFA6,
NEGR1-IT1, TTTY16, TTTY12, TTTY20, TTTY11, SLC35E4, SEC14L6, TCN2, PES1, DUSP18, RBMY1A3P, GAL3ST1, RBMY3AP, TTTY18, TTTY19, ATP5MGL, ARFGAP3, APOL1, SEC14L4, SDC4P, SH3BP1, SEC14L3, CDC42EP1, LGALS2, SEC14L2,
RNF215, MIR659, MIR658, MTFP1, ANKRD54, GALR3, PDXP, APOL4, TTTY15, LGALS1, PARVB, H1-0, GCAT, RNU12, CYB5R3, SCUBE1, HMOX1, TRIOBP, NF2, MIRLET7B, MIR4763, MIRLET7A3, APOL6, POLDIP3, DIP2C-AS1,
MIR5699, TNFRSF13C, SHISA8, ATXN10, MIR1281, L3MBTL2, CCDC134, RFPL1S, RFPL1, MORC2-AS1, MORC2, CERK, WBP2NL, LEPR, SEPTIN3, ZMAT5, ASCC2, PHF21B, MFNG, CARD10, ASCC3, MIR3199-1, MIR3199-2, PITPNB, TTC28-AS1,
ZNRF3-AS1, ISX, ST13, MIR4766, ZNRF3, MYH9, CENPM, SMIM45, DNAJB7, C22orf31, PLA2G6, NFAM1, TBL1Y, MIR4535, A4GALT, CCDC157, KIAA1656, FGL2, ENTHD1, RHBDD3, EMID1, CCDC146, GGA1, XBP1, RANGAP1,
PDGFB, OGFRP1, PPARA, MIRLET7BHG, KREMEN1, APOBEC3B, TOB2, PHF5A, CASTOR1, TBC1D10A, RBX1, C22orf46P, GSAP, OSM, TUBB8, LIF, HORMAD2, RBFOX2, LIMK2, SYN3, ATF4, RPS19BP1, CACNA1I, TBC1D22A, MN1,
XPNPEP3, MIEF1, SREBF2, MCM5, TCF20, CSDC2, PMM1, POLR3H, SNORD43, RPL3, SNORD83A, SNORD83B, SNORD139, SLC25A17, ACO2, TEF, PCDH11Y, CBX7, MIR3653, SNORD125, GAS2L1, AP1B1, RASL10A, EWSR1, MRTFA,
CCDC117, HSCB, LOC100506472, TAB1, PTGER3, MGAT3, ZRANB2-DT, TGIF2LY, SYNGR1, ZMYND11, APOBEC3C, APOBEC3D, EP300, SF3A1, SNU13, APTR, RSBN1L, PTPN12, APOBEC3A, APOBEC3H, TAFA5, FIGNL1, IKZF1, APOBEC3G, APOBEC3F,
CHEK2, MTMR3, RRP7BP, XRCC6, DESI1, TMEM60, PHTF2, CYP2D6, CYP2D7, NDUFA6-DT, OSBP2, LINC01310, MEI1, ZC3H7B, CBX6, NPTXR, DNAL4, SUN2, TOMM22, JOSD1, FAM227A, CBY1, GTPBP1, DIP2C, RPL13AP17,
SEMA3E, DDC-AS1, DDC, HYAL6P, WASL, HYAL4, NDUFA5, IQUB, LMOD2, ASB15, POT1, PCLO, CYP1B1, SEMA3A, TAS2R16, KDELR3, KCNJ4, DMC1, RNF148, RNF133, SEMA3D, NOBOX, DDX17, TMEM229A, SPAM1,
LOC154872, GPR37, ASB17, DNAJB4, GIPC2, CSNK1E, XGY2, SRY, ZFY, RPS4Y1, LINC00278, SLC13A1, CYP1B1-AS1, IFI44, IFI44L, PTGFR, CACNA2D1, GRB10, DTX2P1-UPK3BP1-PMS2P11, FEZF1, FEZF1-AS1, APOBEC3A_B, CLDN12, TPK1, RGPD4,
TEX47, MIAT, PIGK, MSH4, SNORD45A, SNORD45C, RABGGTB, SNORD45B, ACADM, MIR548J, GRM3, ELAPOR2, GTPBP10, MIR3654, MIGA1, LINC01005, FGGY, FUBP1, NEXN, AASS, PTPRZ1, SLC44A5, PIP, YWHAEP1, ZNF680,
LOC641746, ZNF107, STEAP1, DPY19L2P4, CFAP69, RUNDC3B, MIR5692A1, SLC25A40, TMEM243, TP53TG1, DMTF1, FPGT, ERICH3, LHX8, CROT, ARHGAP8, GNAT3, RNY4, ZZZ3, SRI, STEAP4, CRYBA4, STEAP2, USP33, ZNF727,
ABCB4, TNNT3, SRRD, HPS4, TFIP11, TPST2, ZNF679, LOC100287704, MIR548F4, ZNF138, ZNF117, ZNF273, ERV3-1, CCT6A3P, RMDN2, NEGR1, C22orf42, OR11H1, PMS2P9, DBF4, CADPS2, TAS2R40, TMEM139, CASP2, GSTK1,
ST6GALNAC3, OR6V1, OR6W1P, FZD1, ASPHD2, CDK14, ZNF735, ZNF92, ST6GALNAC5, ZNF736, CUL1, CRYBB1, MRPL23, H19, MIR675, MRPL23-AS1, SEMA3C, SYT8, TNNI2, CTSD, IFITM10, ZNF733P, ABCB1, WDR91, CYREN,
TMEM140, AGK, STRA8, OR6B1, OR2F1, MIR490, OR2A5, SLC13A4, STMP1, FAM180A, WNT16, MAGI2-AS3, SBDS, TMEM248, NUP205, CHRM2, KIAA1549, ZC3HAV1L, LOC349160, CNOT4, ZC3HAV1, LRRN3, PMS2P5, STAG3L2, GTF2IRD2,
NCF1, MTPN, LUZP6, OR2F2, TAS2R41, FAM131B, ZYX, TAS2R60, OR9A2, EPHA1, CLCN1, CD81, TSSC4, TRPM5, ING3, SPDYE7P, AHCYL2, TSPAN12, ASL, AGBL3, LOC493754, GUSB, VKORC1L1, GTF2IRD1P1, RABGEF1,
OR2A25, OR2A2, OR2A12, HIF1A-AS2, SNAPC1, LINC00174, OR2A14, MIR4468, GNAI1, SNORA22, CCT6A2P, EZH2, MIR4298, FAM99A, CRCP, LSP1, PRSS37, OR9A4, NSUN5P2, CLEC5A, TAS2R38, TAS2R4, TAS2R5, TAS2R3, SSBP1,
ARHGEF34P, OR2A7, TPI1P2, TNPO3, WEE2, DENND11, WEE2-AS1, SIGIRR, PKP3, ANO9, POM121, SNORD48, HSPA1B, NEU1, SNORD52, SNHG32, CFB, EHMT2, HSPA1A, SLC44A4, ZBTB12, C2, HSPA1L, LSM2, LOC100130880,
LIMK1, METTL27, CREB3L2, CLDN4, CLDN3, ABHD11, BICDL3P, MIR4284, ELN, CPED1, TMEM270, TMEM213, PTN, VPS37D, CASTOR2, DGKI, ATP6V0A4, SOFU1, KEL, TRPV5, MAGI2-AS2, SVOPL, TMEM168, EPHB6, TRPV6,
NCF1C, GTF2IRD2B, RCC1L, EIF4H, MIR590, DUSP8, TSPAN33, SMO, KRTAP5-AS1, KRTAP5-4, KRTAP5-1, KRTAP5-2, LAT2, FAM3C, PRSS1, LOC407835, RFC2, ZNF277, MLXIPL, TBL2, BCL7B, FZD9, BAZ1B, ZNF800, MIR592,
INTS4P2, KCTD7, ZNF804B, STAG3L4, TSPAN32, ASCL2, C11orf21, PMS2P4, GTF2I, AK5, BPGM, LOC441242, STRIP2, AKR1B1, PPP1R3A, SLC35B4, UPK3BL1, CCL26, RHBDD2, MIR4651, FLJ40288, LRGUK, VARS1, SNORA14A, POLR2J2,
TMEM120A, POR, CCL24, SCT, DRD4, CDHR5, MDH2, C7orf33, CLEC2L, MIR3914-1, MIR3914-2, KLRG2, FMC1, HIPK2, CD36, PDIA4, HIF1A, STAG3L3, NCF1B, STYXL1, VWA7, SAPCD1, TSPY2, TRIM24, LOC100129148,
LUC7L2, FMC1-LUC7L2, GRIN2A, PTDSS2, EIF3IP1, FAM99B, LOC728743, RARRES2, REPIN1, LINC00996, ZNF775, KRTAP5-6, GIMAP8, GIMAP4, GIMAP7, LRRC61, ZBED10P, FKBP6, GPR85, SMIM30, NDUFB2, NDUFB2-AS1, ADCK2, GALNT17, IFT56,
GCC1, FSCN3, PAX4, ARF5, GRK3, DENND2A, STX1A, DNAJC30, GIMAP6, GIMAP1, MTRNR2L6, GIMAP5, TMEM176A, TMEM176B, GIMAP1-GIMAP5, BUD23, AOC1, FDPSP2, MIR3907, CRYGN, WDR86-AS1, GBX1, WDR86, KCNH2, MIR671,
ASB10, ABCF2, SMARCD3, CHPF2, NUB1, KRABD3, ZNF467, ASIC3, SSPOP, STAG3L1, TRIM74, TRIM73, ABCB8, KDM7A-DT, TMUB1, FASTK, CDK5, SLC4A2, NSUN5P1, LOC100128531, INSIG1, MKRN1, CRYBB2, ATG9B, METTL2B,
RAB19, GARIN1A, LINC01000, SLC37A3, KCP, LOC100130705, ATP6V1F, NOS3, SPDYE5, IRF5, XRCC2, CALU, OPN1SW, CCDC136, DTX2, AKR1D1, CLIP2, FLNC, POM121C, SAMTOR, GARIN1B, MRPS33, KRTAP5-3, PLXNA4, KRTAP5-5,
PAXIP1-AS2, BRSK2, ADAM22, CNPY1, MGC27382, EN2, RNH1, LOC93432, MOXD2P, CALD1, AKR1B10, AKR1B15, MIR210, MIR210HG, HRAS, RASSF7, LRRC56, LMNTD2, HLA-DRB5, IRF7, PAXIP1, PAXIP1-DT, HTR5A-AS1, TOLLIP-DT, MUC2,
MUC5B, TOLLIP, HTR5A, BAG6, SNORA38, CEND1, PIDD1, SLC25A22, CD151, RPLP2, POLR2L, CRACR2B, SNORA52, PNPLA2, TSPAN4, PRRC2A, APOM, MUC6, CHID1, AP2A2, TMEM80, EPS8L2, LOC171391, ZNF786, GATD1,
ZNF425, DEAF1, ZNF398, UBN2, ZNF746, ZNF777, ZNF783, ZNF212, ZNF282, LOC155060, LINC03033, CLIC1, MPIG6B, DDAH2, MSH5-SAPCD1, MSH5, MIR129-1, LEP, MIR593, RBM28, IMPDH1, PRRT4, HLA-DRB1, TBXAS1, RNF32,
RNF32-DT, KDM7A, MIR153-2, SRRM3, TRIM50, LOC285889, LHFPL7, DLD, AGAP3, LINC00244, GTF2IRD2P1, NSUN5, HILPDA, RHEB, SND1-IT1, HSPB1, YWHAG, SSC4D, ZNF767P, GTF2IRD1, CRYBB3, PODXL, ZP3, ACTR3B, PMS2P3,
HLA-DRB6, SBDSP1, MNX1, MNX1-AS1, NOM1, LMBR1, PRKAG2-AS1, MIR3666, TYW3, PRKAG2, SMKR1, FOXP2, LOC143666, PHRF1, LOC100506585, TNNI3K, FPGT-TNNI3K, CPA1, MIR335, MEST, CEP41, MESTIT1, KCND2, CPA2, SSMEM1,
CPA4, CPA5, TALDO1, SYPL1, CDHR3, LSMEM1, IFRD1, ATP6V0E2, ATP6V0E2-AS1, MIR4646, LY6G5C, LY6G5B, CSNK2B, GPANK1, C6orf47, NAMPT, LY6G6C, LY6G6E, LY6G6D, LY6G6F, ABHD16A, SHH, LRRC4, SEZ6L, DOCK4,
UBE3C, DNAJB6, KIAA1671, SLC26A3, CBLL1, LAMB1, LAMB4, GALNT11, MGC27345, SGSM1, CCDC71L, ZNF862, MIR595, HBP1, EFCAB10, PARP12, RINT1, ATXN7L1, PNPLA8, LINC01003, FABP5P3, EXOC4, KLF14, TSGA13, COPG2,
TOP1P2, PIWIL3, ARMC10, POMZP3, NAPEPLD, RPL19P12, GALNTL5, PMPCB, LINC-PINT, KLHDC10, ANKRD7, TMEM209, ORAI2, LSM8, MIR5090, MIR4467, ALKBH4, LRWD1, POLR2J, SNRPD3, LRRC75B, PSMC2, DNAJC2, LINC00689, RNA5SP244,
MIR183, MIR182, MIR96, NRF1, SLC26A4-AS1, DUS4L, LOC100289561, SLC26A4, BCAP29, SPDYE6, GIMAP2, COG5, PRKRIP1, MIR4285, GPR22, PRR5, LRRC17, FBXL13, TAS2R39, UBE2H, PIK3CG, PRKAR2B, SRPK2, SLC26A5, MIR5707,
ESYT2, LINC02903, DNAJB9, THAP5, POLR2J3, MKLN1, MIR29A, MIR29B1, LHFPL3-AS1, MIR4686, KMT2E-AS1, GUCD1, CRYZ, RELN, TMEM178B, POM121L10P, GGT1, BCRP3, NCAPG2, TH, IGF2, INS-IGF2, MIR483, INS, IGF2-AS,
GRM8, CTTNBP2, LOC100630923, SH2B2, MDFIC, ZC3HC1, LINC01004, TPST1, PRSS58, KMT2E, DPY19L2P2, SND1, LHFPL3-AS2, CUX1, KMT2C, CHCHD3, MYL10, CALN1, POM121L1P, GGTLC2, CAV2, ORC5, CAV1, VIPR2, RASA4,
MOGAT3, VGF, AP1S1, NAT16, SERPINE1, MIR4653, TRIM56, UPB1, CFTR, ST7-OT3, ST7-AS2, ASZ1, LOC400927, PRAME, SPDYE2B, SPDYE2, WNT2, TES, TFEC, TTC28, ADORA2A, ADORA2A-AS1, MUC12, PLOD3, FIS1,
ZNHIT1, CLDN15, UFSP1, SRRT, TRIP6, EPHB4, SLC12A9, ACHE, LOC648691, PUS7, SUSD2, ACTR3C, IFT22, GGT5, SAMD9, POM121L9P, TAC1, MUC17, LARGE1, FAM185A, LOC541473, PRSS2, ZNF280A, ZNF280B, MTERF1,
AKAP9, CYP51A1, DYNC2I1, TYW1B, MGC16142, RBM48, POP7, LRRD1, GATAD1, ANKIB1, KRIT1, PEX1, ST7-AS1, ST7-OT4, SAMD9L, DLX5, DLX6, DLX6-AS1, GNB2, GIGYF1, PILRB, TFR2, PCOLCE, MOSPD3, ACTL6B,
SAP25, LRCH4, PCOLCE-AS1, FBXO24, DPP6, AGFG2, SDHAF3, AUTS2, MIF, CABIN1, MIF-AS1, MGAM, SEM1, CAPZA2, SERHL2, HEPACAM2, TFPI2, GNGT1, ST7, PMS2P1, SPDYE3, PRSS3P2, VPS50, LRRIQ3, GNG11,
SLC2A11, PILRA, SPACDR, MEPCE, PPP1R35, TSC22D4, NYAP1, ZCWPW1, EPO, GPC2, PVRIG, COPS6, TRAPPC14, CNPY4, GAL3ST4, CASTOR3P, STAG3, MBLAC1, MIR4658, LAMTOR4, TAF6, COL1A2, AP4M1, LOC100506136, MIR93,
MIR106B, MCM7, MIR25, FAM133B, DERL3, MIR4652, MIR489, MIR653, CALCR, TMEM121B, NEFH, ZAN, BRAF, BET1, CDK6, ZKSCAN1, ZSCAN21, ZNF3, C22orf15, VPREB3, ZNF70, CHCHD10, BID, BCL2L13, CECR2

Low copy number (541):
FRY, ALDH1A3, LOC441454, OR4F15, USP51, TNS4, TARS3, MIR4536-1, FAM174B, PAGE3, PAGE2, PAGE5, ASB7, SUZ12P1, SLCO3A1, ALAS2, VCF2, C15orf32, OR4F6, PGPEP1L, MYH15, ASB9P1, SYNM, LINS1, MAGEH1,
LRRC28, TM2D3, TTC23, MIR4714, SPATA41, OSMR, MAP3K7, ST8SIA2, MIR4716, NDUFAF4P1, GALK2, LINC00930, NSF, GPKOW, TTLL13, GAGE2B, GAGE2A, PPP1R3F, SLC35A2, ZNF774, PIM2, PRC1, ERAS, GAGE2E, MIRLET7F2,
HSD17B10, SELENOS, GAGE13, PAGE2B, FAM120C, MIR98, LYSMD4, FURIN, GABARAPL3, WDR45, DNM1P46, GLOD5, GNL3L, PEX11A, CIB1, NGRN, FOXP3, GAGE8, GAGE2C, FES, SNORA11, CCDC22, MIR5094, MAN2A2, PCSK1N,
GAGE12C, ARPIN, UNC45A, HDDC3, SUV39H1, PLP2, GAGE12G, ARPIN-AP3S2, GAGE12F, GAGE12E, GAGE12D, GAGE12B, RIBC1, HUWE1, GAGE6, FOXR2, PQBP1, CACNA1F, MEF2A, RCCD1, SNRPA1, SYP, LOC100507472, TNIP3, GAGE1,
GAGE5, GAGE4, GAGE12J, GAGE12I, WNK3, XAGE3, FGD1, CRTC3, WAS, TSR2, WDR93, PFKFB1, TICRR, GAGE7, MESP1, TIMM17B, TRO, ITIH6, GAGE12H, SMC1A, MAGED2, PRICKLE3, PRC1-AS1, PLIN1, AP3S2,
LINC00928, MAGIX, IDH2, GATA1, GAGE2D, KIF7, CHSY1, GRIA1, IGF1R, FARP1, LOC100505776, ATAD1, COPS2, POLG, ABHD2, FANCI, MIR9-3, RHCG, RLBP1, MIR9-3HG, AEN, DET1, MIR1179, MIR7-2, MIR3529,
MRPS11, MRPL46, NTRK3-AS1, LINC00052, ZNF710, KCND1, PAGE4, TSPYL2, USP27X-DT, GSPT2, ZXDB, RRAGB, TFE3, MIR362, BMP15, MIR532, USP27X, GRIPAP1, QKI, SSX8P, SSX7, MTRNR2L10, APEX2, XAGE5, GDPGP1,
SEMA4B, MIR501, OTUD5, MIR502, CCNB3, CERS3, UBQLN2, LOC100507217, MIR500A, SPANXN5, KLF8, MAGED1, MIR188, SV2B, GPR173, HDAC6, NUDT11, PRAF2, MIR660, MIR3175, CCDC120, MIR500B, RNF113B, CFL1P1, ISG20,
FAM227B, MIR3170, LRRK1, MIR1469, NR2F2, LETR1, LINC00924, ARRDC4, CHD2, SPIN2A, MESP2, ANPEP, DGKK, AKAP4, IQGAP1, ZXDA, NUDT10, PAGE1, BLM, KDM5C, UQCRBP1, VPS33B, DOCK1, SPATA8, MFGE8,
IQSEC2, SPIN3, RGMA, KLHL1, FAM169BP, HAPLN3, FAAH2, STK24, SPIN2B, LOC388692, NTRK3, ACAN, MCTP2, LINC00907, SCFD1, FAM90A2P, LINC00923, PHF8, CLYBL, CCZ1, FTO, PTEN, CLCN5, ZBTB11-AS1, PDCL3P4,
ZBTB11, TRMT10C, PCNP, ARB2BP, IMPG2, EIF5AL1, OR5H1, OR5AC2, OR5H14, OR5H15, RPL24, CEP97, H3-5, SENP7, OR5H2, OR5H6, OR5K4, OR5K1, GPR15, OR5K2, CLDND1, ST3GAL6-AS1, ST3GAL6, HLA-H, RIOX2,
CDC50CP, DHFR2, GABRR3, NXPE3, RESF1, OR5K3, CPOX, TFG, LINC01205, LINC00488, C3orf85, DPPA4, DPPA2, TUBBP5, GAP43, NSUN3, OR4F21, SYT10, AGBL1, KLLN, IPO8, LINC00941, STX19, NECTIN3-AS1, CD200R1L,
ZBED2, SLC35A5, CCDC80, CD200R1, TAGLN3, MIR567, C3orf52, GTPBP8, SLC9C1, GCSAM, TMPRSS7, RMP64, TOMM70, LNP1, TBC1D23, DRD3, ZNF80, QTRT2, CFAP44-AS1, MIR4796, BTNL8, NTNG1, YARS2, LINC00879, FLJ13224,
SINHCAF, NUTM2G, CRYBG3, ARL6, TSNARE1, DDX11, DENND5B-AS1, COL8A1, TMEM45A, CAPRIN2, NECTIN3, BTNL3, PLCXD2, ABHD10, NIT2, MIR568, TIGIT, MIR4446, SPICE1, NAA50, USF3, SIDT1, NFKBIZ, RETNLB, ZPLD1,
ALG10, PDPR, PKP2, ETFBKMT, AMN1, MIR3921, DENND5B, DNM1L, ARL13B, CD96, BTLA, PHLDB2, ATP6V1A, ZDHHC23, CCDC191, CFAP44, LOC152225, TRAT1, ZBTB20-AS1, KCNH1, PROS1, LINC00636, FGD4, DCBLD2, CIP2A,
DZIP3, ATG3, LINC01194, BOC, NAA15, ASAH2, CCDC54, PSMD7, BBX, LINC00635, DDX11-AS1, LINC00882, PCSK6, CD200, TSPAN11, MORC1, ADGRG7, MIR3134, ABI3BP, CMSS1, FILIP1L, HHLA2, SHROOM4, GAB2, MTG1,
INTS13, IFT57, NBDY, GRAMD1C, FGFR1OP2, CD47, NARS2, ERGIC2, FAR2, CBLB, MANSC4, MRPS35, REP15, ETFRF1, MIR4302, RASSF8-AS1, SSPN, BHLHE41, TM7SF3, FAM90A1, MED21, C12orf71, ALCAM, BMAL2, MIR708,
FAM86FP, IRAG2, LINC02909, LINC00940, DCP1B, MIR5579, CACNA1C-AS4, OVCH1, CACNA1C-IT3, ZNF705A, FAM66C, TRIM16, KLHL42, PTHLH, NRIP2, LOC283440, FKBP4, ITFG2, TULP3, CACNA1C-AS1, RHNO1, LOC100507424, GUCA1C, RASSF8, DNAI7,
LINC00477, STK38L, GOLT1B, ATN1, C12orf57, SPSB2, PTPN6, MIR141, MIR200C, VAMP1, DSTNP2, RPL13P5, CD27-AS1, TAPBPL, PHB2, CD27, SCARNA12, EMG1, GAPDH, IFFO1, NCAPD2, SCARNA10, MRPL51, ENO2, FAM181B,
FOXM1, MIR3649, FBXL14, LRTM2, SPX, RECQL, LDHB, CCDC90B, DDIAS, NANOG, NANOGNB, C3AR1, CLEC4A, POU5F1P3, FOXJ2, SNORA70E, NECAP1, TPI1, C1R, C1S, C1RL, DPPA3, APOBEC1, CD163, C1RL-AS1,
GDF3, RBP5, CLSTN3, LPCAT3, SCNN1A, TNFRSF1A, PLEKHG6, ING4, ACRBP, CHD4, NOP2, LPAR5, SCARNA11, LRRC23, EPHA6, ETNK1, C2CD5, CCDC91, PTMS, LAG3, PIANP, MIR4300, MLF2, LINC00942, ADIPOR2,
MIR920, PYROXD1, PRCP, CMAS, ACSM4, PEX5, RAB30-DT, ANKRD42, PCF11, CLEC4C, CD4, RAB30, GNB3, P3H3, GPR162, ZNF384
